Organism: Homo sapiens
Source: miEAA, NPInter mature

microRNAs (3):
- hsa-miR-379-3p
- hsa-miR-152-3p
- hsa-miR-3529-5p

microRNA set: NONHSAG002697
